PLXDC2
Homo sapiens, miEAA, miRTarBase mature

microRNAs (57):
- hsa-let-7b-5p
- hsa-miR-1-3p
- hsa-miR-103b
- hsa-miR-122-5p
- hsa-miR-1267
- hsa-miR-1277-5p
- hsa-miR-1304-3p
- hsa-miR-136-3p
- hsa-miR-143-5p
- hsa-miR-147a
- hsa-miR-148b-3p
- hsa-miR-181a-5p
- hsa-miR-190a-3p
- hsa-miR-193a-5p
- hsa-miR-198
- hsa-miR-223-5p
- hsa-miR-302f
- hsa-miR-3135b
- hsa-miR-3152-3p
- hsa-miR-3194-3p
- hsa-miR-3605-3p
- hsa-miR-3616-5p
- hsa-miR-3622b-5p
- hsa-miR-3652
- hsa-miR-367-5p
- hsa-miR-3675-3p
- hsa-miR-3912-5p
- hsa-miR-3924
- hsa-miR-3976
- hsa-miR-4423-5p
- hsa-miR-4430
- hsa-miR-4635
- hsa-miR-4694-5p
- hsa-miR-4781-3p
- hsa-miR-4789-3p
- hsa-miR-5010-3p
- hsa-miR-5011-5p
- hsa-miR-504-3p
- hsa-miR-5691
- hsa-miR-5693
- hsa-miR-5698
- hsa-miR-573
- hsa-miR-574-5p
- hsa-miR-599
- hsa-miR-617
- hsa-miR-6499-3p
- hsa-miR-6501-5p
- hsa-miR-6755-3p
- hsa-miR-6805-3p
- hsa-miR-6818-5p
- hsa-miR-6854-5p
- hsa-miR-6867-5p
- hsa-miR-6885-3p
- hsa-miR-744-3p
- hsa-miR-7705
- hsa-miR-8087
- hsa-miR-8485
